# regulation of release of sequestered calcium ion into cytosol by sarcoplasmic reticulum (GO:0010880)

Organism: Mus musculus
Source: miEAA, GO Annotations indirect mature

microRNAs (44):
mmu-miR-466f, mmu-miR-19b-3p, mmu-miR-136-5p, mmu-miR-3074-2-3p, mmu-miR-199a-5p, mmu-miR-301b-3p, mmu-miR-344d-3p, mmu-miR-17-5p, mmu-miR-3473d, mmu-miR-384-3p, mmu-miR-466m-5p, mmu-miR-26a-5p, mmu-miR-669m-5p, mmu-miR-149-5p, mmu-miR-3065-5p, mmu-miR-7b-5p, mmu-miR-24-3p, mmu-miR-146a-5p, mmu-let-7b-5p, mmu-miR-3470a, mmu-miR-712-5p, mmu-miR-340-5p, mmu-miR-181a-5p, mmu-miR-466i-5p, mmu-miR-3072-3p,
mmu-miR-344e-3p, mmu-miR-210-3p, mmu-miR-466j, mmu-miR-1a-3p, mmu-miR-466d-5p, mmu-miR-425-5p, mmu-miR-410-3p, mmu-miR-466h-5p, mmu-miR-30e-5p, mmu-miR-343, mmu-miR-674-5p, mmu-miR-145a-5p, mmu-miR-466k, mmu-miR-146a-3p, mmu-miR-466n-5p, mmu-miR-297a-5p, mmu-miR-34b-5p, mmu-miR-466l-5p, mmu-miR-31-5p
